# autosomal dominant progressive external ophthalmoplegia with mitochondrial DNA deletions 3

Organism: Xenopus laevis
Source: Alliance of Genome Resources disease annotations
Evidence codes: IEA electronic annotation

A chronic progressive external ophthalmoplegia that has material basis in heterozygous mutation in the TWNK gene on chromosome 10q24.31.

Associated genes (1):
- twnk.L (twinkle mtDNA helicase L homeolog): implicated via orthology, IEA based on TWNK (Hsa)

Identifier: DOID:0111520
Synonyms: PEOA3; progressive external ophthalmoplegia, autosomal dominant 3
Parent terms: is a autosomal dominant disease; is a chronic progressive external ophthalmoplegia
